# triamterene

Organism: Homo sapiens
Source: DSigDB
Evidence: approved drug, PubChem bioassay activity

Targets (28):
- CASP1 (caspase 1): IC50 3.663 uM
- NR3C1 (nuclear receptor subfamily 3 group C member 1): Potency 48.9722 uM
- HSPB1 (heat shock protein family B (small) member 1): Potency 24.5442 uM; Potency 29.847 uM; Potency 49.5119 uM
- CYP2D6 (cytochrome P450 family 2 subfamily D member 6 (gene/pseudogene)): IC50 10.0 uM
- THRB (thyroid hormone receptor beta): Potency 22.3872 uM
- SCNN1A (sodium channel epithelial 1 subunit alpha)
- AHR (aryl hydrocarbon receptor): AhR Potency (uM) 11.5149 uM; AhR Potency (uM) 29.8145 uM
- ATAD5 (ATPase family AAA domain containing 5): ATAD5 Potency (uM) 66.0073 uM; ATAD5 Potency (uM) 68.0394 uM
- JAK2 (Janus kinase 2): IC50 4.613 uM
- NFE2L2 (NFE2 like bZIP transcription factor 2): Potency 23.7083 uM; Potency 30.6379 uM; Potency 30.9809 uM; Potency 33.4915 uM
- SCNN1G (sodium channel epithelial 1 subunit gamma)
- KLK7 (kallikrein related peptidase 7)
- TNFRSF10B (TNF receptor superfamily member 10b)
- GAA (alpha glucosidase): Potency 39.8107 uM
- TP53 (tumor protein p53): Potency 12.5893 uM; Potency 15.5272 uM; Potency 19.9526 uM; Potency 26.6032 uM
- NR1H4 (nuclear receptor subfamily 1 group H member 4): Potency 21.13 uM; Potency 49.5119 uM
- CYP1A2 (cytochrome P450 family 1 subfamily A member 2)
- CTSG (cathepsin G): IC50 7.413 uM
- CBFB (core-binding factor subunit beta)
- IDH1 (isocitrate dehydrogenase (NADP(+)) 1): Potency 2.3109 uM
- AR (androgen receptor): Potency 21.3138 uM; Potency 44.6684 uM; Potency 48.9722 uM; Potency 49.5119 uM
- TDP1 (tyrosyl-DNA phosphodiesterase 1): Potency 2.0596 uM; Potency 6.6838 uM; Potency 8.1995 uM; Potency 14.9631 uM
- HIF1A (hypoxia inducible factor 1 subunit alpha): Potency 10.0 uM
- PPARD (peroxisome proliferator activated receptor delta): Potency 23.7083 uM; Potency 24.5442 uM
- ESR1 (estrogen receptor 1): Potency 35.4813 uM; Potency 68.5896 uM
- RUNX1 (RUNX family transcription factor 1)
- SCNN1B (sodium channel epithelial 1 subunit beta)
- PPARG (peroxisome proliferator activated receptor gamma): Potency 23.9145 uM
